Pathway: methylglyoxal catabolism
Species: Saccharomyces cerevisiae
Database: YeastCyc, ConsensusPathDB

Genes (6):
- DLD1 (D-lactate dehydrogenase)
- DLD2 (D-lactate dehydrogenase)
- DLD3 (D-lactate dehydrogenase)
- GLO1 (lactoylglutathione lyase GLO1)
- GLO2 (hydroxyacylglutathione hydrolase GLO2)
- GLO4 (hydroxyacylglutathione hydrolase GLO4)
